Organism: Homo sapiens
Source: Harmonizome dataset GO Biological Process Annotations 2015
Set type: biological process

Genes (192):
ASCL2 GPR37L1 SEMA3F ITM2C WNT3 CDK5R1 CDKL3 ISL1 BMERB1 DLX1 SKI RHOA ISL2 HOXA2 PCM1 SIRT2 HES1 TRPV4 NGFR TBX6 DCC RAPGEF2 LMX1A FOXA2 PSEN1
DGUOK MYCN TNR SLIT1 MAG NTRK3 STMN2 PAQR3 ULK2 CTNNB1 FKBP4 KCTD11 INPP5J PMP22 ID4 ASPM CDK5 PTPRG PAX6 PTEN REST APP DICER1 NOTCH1 CBFA2T2
ARHGAP4 SRGAP2C ZNF536 SOX2 FGFR3 DYNLT1 KATNA1 PRPF19 CTDSP1 SOX9 LPAR1 ARHGEF1 PTPRO NKX6-1 NKX2-2 EDNRB NOG EFNA1 RNF6 LINGO1 RAP1GAP2 FGF13 SOX8 JAG1 CDK5RAP2
RUFY3 MED1 DAB1 ZHX2 PLK2 FUOM WNT7A NR2F1 EPHB2 PLXNA3 HDAC2 MIB1 STAT3 NF1 DLX2 SRGAP2 DTX1 YWHAH HES5 DLL3 KIAA0319 CNTF NOTCH3 RTN4 LIN28A
GPR173 GSK3B TGFB1 GFI1 BDNF SOX3 PTK2 GDI1 DIXDC1 SYNGAP1 TP73 CALR MEIS1 TLX2 ARHGDIA TP53 SIX3 GNRH1 DRD3 TSPO OLIG2 KANK1 WNT5A KLK8 RMP64
GFAP THY1 ULK1 TLX3 ATF5 BMP7 HOOK3 SOX11 DUSP10 CNTN2 DRAXIN ASCL1 NTN1 PHOX2B F2 ARHGEF2 ADCY6 GORASP1 NR2E1 SNAPIN CIB1 WNT3A PAFAH1B1 RTN4R CNTN4
IRX3 ID2 LRP4 ADCYAP1 MBP HMG20A VAX1 LMTK1 SPP1 SLIT2 NGEF SLC6A4 SPOCK1 SORL1 LGALS1 SEMA5A NKX6-2 TTC3 GLI3 OLFM1 SEZ6 OMG EPHA4 ITGB1 APBB1
TRIM11 NRP1 VIM ADGRG1 COL3A1 PBX1 RNF10 CIT SEMA3A CTNNA1 DPYSL3 SEMA4F SPART LBX1 DLL1 MT3 BMPR1A

Gene set: negative regulation of neurogenesis
Any process that stops, prevents, or reduces the frequency, rate or extent of neurogenesis, the origin and formation of neurons. (Gene Ontology, GO_0050768)
Link: http://amigo.geneontology.org/amigo/term/GO:0050768
